# Blood_CT2_transitional Dendritic Cell

Organism: Homo sapiens
Source: Harmonizome dataset HuBMAP ASCT+B Augmented with RNA-seq Coexpression
Set type: cell type
Association: gene-cell type associations from curated genetic association studies
Measurement: association by various assays and literature curation

Genes (8):
AXL, CD14, CD19, CD22, FCGR3B, IL3RA, NCAM1, SIGLEC6
